ZNF582 (zinc finger protein 582)
Homo sapiens, ChEA3 tissue library, other lower GI

Content: genes co-expressed with the factor in samples of this tissue

Co-expressed genes (300):
MIX23, ZNF354A, PMS1, MSANTD4, RWDD3, ZNF214, TAF13, THNSL1, SIKE1, PSMD12, CDC37L1, LCA5, SNRNP48, TEX30, CDADC1, CTD-2561J22.2, OSTCP1, ZNF670, TMEM167B, FOXD4L5, VN1R83P, NOXRED1, C5orf24, RP3-468K18.6, PCNP,
RLIG1, JRKL, SEPTIN14, BBS7, RP4-800G7.3, RP11-724O16.1, UBE2K, SPDYA, SPATA9, EMC2, RP11-258C19.4, RP11-110I1.5, CEP20, PMS2P6, IQUB, RP11-562I5.2, TRIM60P18, RP11-255H23.5, RP11-242D8.2, TRA2A, KBTBD3, RP13-210D15.8, CTD-2623N2.3, ARL14EP, CHORDC1,
ZBTB6, OTUD6B, AC008746.5, PIGW, UFM1, ZNF781, NME5, DCD, RP11-562I5.1, RP11-397J20.1, RAB28, BAG4, METTL18, RP11-326C3.16, SPATA2P1, AP000295.9, INTS13, OCLM, GORAB, ZC2HC1A, PCDHB4, RP11-458F8.1, AC069282.6, MTND6P21, MTCP1,
MZT1, RP3-382I10.7, XRCC4, ZBED8L, DENR, BMS1P16, TCEA1, RP11-603J24.9, RP1-7G5.5, THAP1, SMIM17, UBE2E1, RP11-517P14.7, GLRX2, RP11-463D19.2, BBS10, AC008914.1, CUL5, C1GALT1C1, CDKL2, CTD-2062F14.2, RP11-611L7.2, ZNF680, ERVFRD-3, MTATP6P26,
RP11-526D8.11, AC079753.4, RBM7, CATSPERE, ZNF658, YWHAZP4, PP2D1, RBM43, LRRC39, ANKRD49, MBLAC2, KCTD8, CTC-493P15.2, RP11-30L15.4, ING3, VN1R81P, IFT25, ZNF726, AC087350.1, RP11-365F18.6, AASDH, MCTS2, AL109927.1, CRIPT, MAK16,
LRRC34, TTC33, ZNF816-ZNF321P, TSLIG2, TRUB1, ZNF878, BNIP3P17, ARFIP1, CWC22, RP11-478C6.6, EIF1AX, ZNF14, RIMOC1, ZNF85, GOPC, MED21, PPP6C, POLR2KP1, HTR1F, DCUN1D5, SLC68A2P, PAIP1P1, TICAM2, IFT81, TMEM267,
GTF2E1, PGBD1, MTND5P28, RANP4, TAF4B, RP11-390G14.1, CFAP97, COPS2, ELOCP19, SLC22A16, MT-ATP8, RP11-514O12.4, UBE2D1, CALM2P2, ZNF287, RP11-454L9.2, TAF1A, MOB4, SAR1A, CTC-471J1.10, B3GALNT1, NXT2, RP11-573M3.3, SPCS3, IMPG1,
RP11-382D8.3, GOLGA8CP, CNTN3, ZSCAN4, ZNF682, ZNF326, PATE2, RAB5A, GPALPP1, PRPS1P2, ATF1, TAS2R20, YY2, RP11-1365D11.1, SEC63, AC073415.2, RP11-686D22.3, RP11-814E24.3, FGFR1OP2, GLRB, ZNF879, PHF6, DUS4L, RP1-39G22.4, SPTSSA,
CCDC82, YEATS4, ZNF572, ERICH6B, KLRF1, VPS26A, HAUS3, GMFB, AC005776.1, RPL31P52, TTC14, RP11-488L18.4, RP3-418A9.3, TXNDC9, AL138706.1, RP11-155G14.5, RP11-585F1.6, SMC5, RNFT1, CTD-2542C24.14, PCDHB3, TIPRL, RP11-210N13.1, RP11-728K20.1, ZBTB26,
ARL13A, CDC42, MSH4, SLFN12, SLC25A36P1, ATG12, NMD3P1, VBP1, RP11-521C10.1, PPIL4, PIGK, FAM76B, HMGB1, PRIMPOL, GOLT1B, MTERF3, SOCS4, AACSP1, TRMT13, RP11-64D22.1, HNRNPA3P12, NAP1L5, CTD-2331H12.5, SNRPGP14, PABIR1,
TMEM167A, RP11-797H7.1, TDRD6, RP11-410L14.1, FAM120C, RAB6C, GTF2H2C_2, SUMO2P19, RP11-678L1.1, ZNF25, BBS12, NUDT10, OOSP1P2, MATN3, WDR35, ARL6, AGBL3, U2SURP, ATG14, EIF3EP1, EFCAB7, SCML2P2, CLIC2, GOLGA8J, ZNF253,
C2orf66, C10orf88, LRRC70, METTL14, MTND5P1, OR10AE1P, USP9YP21, SEPTIN14P4, KRR1, FGF8, TSLIG3B, AC069257.6, FXR1, MSTN, ESM1, AMZ2P1, BNIP3P39, CTAGE7P, KBTBD7, BLOC1S2, PTGES3, CARF, PTGES3P2, EIF4EP1, CTD-2248H3.1
